# Nr1d1 (nuclear receptor subfamily 1, group D, member 1) (part 4 of 5)

Organism: Mus musculus
Source: TFLink, small- and large-scale evidence

Targets, continued:
Ect2, Pwwp2a, Srsf11, Ralgds, Papss1, Tanc2, Zmat2, Spdya, Cspg4b, Zfp790, Adamts1, Wrap73, Cep41, Tomm20l, Lpl, Zfp397, Akap4, Ptpre, Arrb1, Akain1, Agap2, Crtap, Aen, Grk2, Smoc1,
Cfap45, Ezr, Csrp2, Folr1, Smim22, Rbp7, Tcf21, Dtx3, Vps28, Prep, Mapkbp1, Bsg, Ube2k, Hnrnpa1, Hmgn3, Cox6b2, Btaf1, Zfp709, Slc16a1, Ltbp4, Psmc3, Osgepl1, Wasf1, Fam20c, Slc36a1,
Lamc2, Fam162a, Kif7, Glud1, Gpr146, Acvr2a, Capsl, Ccdc148, Mbnl3, Snrpd3, Rab40b, Nudcd1, Traj35, Mogat2, Itga6, Spi1, Gtpbp8, Patl1, Drp2, Thoc3, Bysl, Ift74, Ide, Gm11627, Adh5,
Pde9a, Hemk1, Gml2, Arpc5, Apoa4, Thumpd2, Mtarc1, Nup160, Dhx8, Macroh2a1, Hsd11b2, Taok1, Lama5, Or8b37, Hat1, Rxra, Trub2, Med6, Tsen15, Pcdhb7, Rnf157, Nop10, Gm28044, Chchd2, Hdlbp,
Atp6v1a, Vps37b, Tmem231, Uckl1, Gna13, Sympk, Cldn14, Ptprd, Ahnak, Cetn2, Chrnb2, Pfkfb2, Ubap1, Ctu2, Slc37a1, Gtpbp2, Mmgt2, Pld6, Lgalsl, Polr3k, Cntnap5a, Erich1, Dcp1a, Cep164, Ceacam14,
Psmg2, B230307C23Rik, Cnot7, Emilin3, Unc79, Arx, Cc2d2a, Med29, Ammecr1, Brd3, Mier1, Tbx22, Dtx2, Eepd1, Slc34a1, Dnah17, Ptn, Numb, Keap1, Ermard, Mapk15, Glul, Gbp11, Gm8206, Klhdc9,
Trim37, Lilra5, Nexn, Hspb8, Gad1, Garin5a, Arhgdig, Tef, Rack1, Naa15, Commd1b, Amfr, Tgfb2, Ift80, Mesd, Fcsk, Fras1, Taar2, Cntn4, Cep350, Tnfsf14, Fgd4, Pes1, Trp53rka, Il1rn,
Chil4, Adgrb1, Nrip3, Pacsin2, Ndufb4, Pkm, Ifitm10, Fxr1, Ifi44, Taf4b, Slc52a2, Odr4, Kcnk5, BC035947, Azin1, Rwdd2b, Nsun6, Plppr3, Rab28, H3c2, 1700012B07Rik, Pde6h, Ormdl3, Cobl, Akr1b8,
Pus3, Ccr6, Fbxw5, Ciao2b, Abca17, Rps7, Tomm22, Arcn1, Arl15, Nf2, Rubcn, Fam53a, Inafm2, Sirt3, Dhodh, Ryr1, Tmem150a, Traj32, Tes, Zfp456, Pogk, Kazn, Cyp20a1, Cds1, Septin9,
Zfp367, Hspa4l, Las1l, Jarid2, Adora1, Mrps18a, Psmd14, Iqgap2, Fzd6, Nt5dc1, Tfeb, Ppp1r37, Gtf3c6, Bcor, Fbxo46, Plekha6, Zfp385c, Bend6, Mt2, Tbce, Nynrin, Edc4, Ldha, Zfp949, Atrn,
Rbm19, Fam221b, Klk1b3, Suz12, H2ac10, Ppp6r3, Nrp1, Dzank1, Itpr3, Prc1, Atp2a1, Igsf5, Fam133b, Adgrg5, Cetn3, Atp7b, Tmem87a, Tnrc18, Ifih1, Pitx2, Rab5c, Igfbp7, Ca13, Zhx3, Etfbkmt,
Gm42791, Rsph9, Ptgr1, Pdgfrl, Sppl3, Jhy, Ntpcr, Slc9a4, Atf6b, Sdcbp, Adam34, Usp45, 3110070M22Rik, Polg, Sorbs3, Chst8, Lekr1, Zfp825, Erich6b, Htra4, St7l, Sack1g, Kit, Trpv2, Mt3,
Ptpn9, Hykk, Mrpl55, Cc2d1a, Rnf138, Hormad1, Rgs2, Wnt5b, Pcdhga9, Apoa5, Btbd3, Mettl15, Ankrd13c, Dynlt3, Sinhcaf, Kazald1, Cdipt, Exosc2, Arhgef2, Plxna2, Ppil4, Gm11084, Ggact, Arhgef37, Tas2r114,
Cysrt1, Dennd5a, Aph1a, Nfatc2, Nudt18, Kif12, Spred3, Ninj2, Spats2l, Pxmp2, Tmem67, Orc5, Ccdc90b, Uvrag, Klhl25, Vegfc, Rpl7l1, Zfp521, Qprt, Tcerg1, Tm4sf19, Sh3gl1, Tsg101, Csnk1d, Bcl6b,
Hs1bp3, Elovl7, Stk39, Casp3, Irf2bp1, Cbx4, Galnt11, Herc1, Elf3, Pelo, Pfn1, Mup18, Limch1, Rbm4, Pecr, Pcdhb16, Cby1, Pah, Zbtb25, Fgf23, Dsp, Megf10, Rad23a, Pan2, Bace1,
Cybc1, Ccdc18, Ttc8, Tas2r122, Pxk, Ptk2, Brms1l, Mea1, Rp9, Prps2, Lyar, Atp5mf, Rttn, Lct, Hnrnpul1, Slco1a4, Cfl2, Nrdc, Rab6a, Ric3, Sebox, Znhit1, Pbx4, Slc6a8, Kcnq4,
Mei1, H2-D1, Nol9, Lysmd3, Tceal1, Fam8a1, Zbtb5, Abcf1, Arrdc1, Vmn2r86, Chadl, Gadd45g, Eif4a2, Fbxo45, Thoc2, Mpdz, Palb2, Slc60a2b, Xntrpc, Nsun7, Rad52, Ip6k3, Slc13a4, Rnf19a, Prmt2,
Or7g21, E130116L18Rik, Slc35d2, Slc44a2, Mrps35, Snx33, Pcdhga10, Actl6b, Puf60, Cabp2, Pla1a, Csmd3, Or56b35, Mug1, Tmcc1, Aadacl3, Wdr5, Sult2b1, Rnf207, Ccdc85a, Rnase12, Cops6, Hdac1, Ubxn2a, Mideas,
Prdm15, Fbxo8, Gnb2, Abcb6, Hif1an, Atl3, Sbf1, Gkn3, Eefsec, Ercc6l2, Vit, Tor2a, Tspan9, Alpk3, Zbtb12, Padi6, Trim26, Ythdf3, Mettl28, Cd2bp2, Gm21738, Tor3a, Galnt5, Gpr135, Lurap1,
Cyp2w1, Bad, Pabpn1, Zfp82, Gm11146, Vmac, Cerkl, Apcdd1, Zfp760, Trp53i13, Ripk2, Zfp511, Npc1l1, Lce1l, Iws1, Dysf, Pcbp3, AI606181, Or1e1c, Slc35a1, Irs3, Emc1, Colgalt1, Dnm2, Gata3,
Immt, Scamp4, Tmem45a, Klhdc10, Esrp2, Syf2, Bola2, Epc2, Ndufaf7, Kif9, Rbm7, Lama2, Thyn1, Sec63, Pgrmc1, Chit1, Rhpn1, Dixdc1, Uty, Slc15a4, Top3b, Copg2, Tmem97, Rcan1, Klhdc2,
Zfp952, Gdap2, Lsm3, Tmem25, Or10ak9, Sowahb, Zpr1, Or11j4, Col16a1, Skp2, Elp1, Ctsh, Cptp, Zbtb37, Plk5, C3ar1, Mro, Arl6ip4, Camk2n1, Ccn4, Cd200r3, Gltpd2, Aspn, Apol10b, Cep192,
Mfsd6l, Bco2, Irf1, Serpinb9d, Usp30, Rpl27, Phf2, Rps28, Crppa, Gm26620, Rab3gap2, Cd302, Fcgbp, Gnai1, Cep57l1, Gm10842, Cutal, Or4q3, Sacs, Map3k14, Sox21, Dennd11, Tsnaxip1, H1f5, Tmem183a,
Hspa12a, Plbd2, Cep104, Rrbp1, Rexo2, Ly6f, Pon2, Megf6, Thada, Flywch2, Rfng, Tshz3, Nectin2, Ttc21b, Nherf1, Mrpl22, Flrt1, Tacc2, Pde6g, Mfap1a, Nedd1, Tprkb, Uggt2, Pabir2, Apoc4,
Cramp1, Acer3, Mix23, Eif3b, Igfbp5, Zfp750, Syndig1l, Gga3, Gdpd1, Cks2, Pou2af3, Rusf1, Nmbr, Zfp281, Styx, Kcnj3, Cntn5, Aagab, Faxc, Coprs, Tcea3, Zfand3, Ctnna3, Ganc, P3h3,
Clic1, Serpinb7, Mbtps1, Rin2, Fam240b, Psmb1, Cirsr, Arhgef1, Nop2, Esam, Aspm, Yif1a, Gucd1, Elmod1, Defb42, Gbe1, Lrtm3, Jmjd7, Ms4a6d, Rpl37a, Dpys, Xab2, Per3, Glg1, Btd,
Bcdin3d, Rnase13, Tmem178, Fgf21, Fmnl1, Rnf215, Isl1, Rsbn1, Cpsf3, Zfp964, Retsat, Znfx1, Map3k10, Eif2s1, Iigp1, Ano5, Fance, Dcbld1, Acp5, Cyb5r2, Arhgef12, Lgals2, Agrn, Wnt9b, Lrrc3b,
Slc31a2, En1, Nhlh2, Fam180a, Pdzd7, Casz1, Sertad1, Smn1, Spata1, Pdzph1, Lefty1, Rpl31, Cd276, Gm11172, Zfyve19, Itga5, Tmem218, Klhl23, Morn1, Hyal5, Nup188, Wfdc17, Dhrs11, Lca5, B3galnt2,
Adarb1, Tbc1d20, Ca11, Supt3, Grm2, Rnf130, Zfp956, Npat, Abhd14b, Tmem42, Zkscan3, Pld2, Trappc6b, Selenov, Wdr90, Isg15, Clrn2, Hspa9, Ermardl2, Mrps33, Kif15, Nfkbib, Derl2, Rabgap1, Chd8,
Kcnmb4, Dcaf17, Wee2, Fam78b, Tmprss12, Riok3, Treh, Ilf2, Tm6sf2, Rab11fip2, Rapgef2, Tmem40, Eif5, Fhip2b, Frat1, Polr2i, Stra6l, Leng8, Flrt2, Gpam, Avp, Scamp3, Mup20, Cd200l1, Naa12,
Acss2, R3hcc1, Aldh1a1, Rpl37, Pds5a, 1110004F10Rik, Pgpep1, Loxl1, D630011A20Rik, Lrrc1, Ptch2, Hist1h2ap, Arhgap22, Trim47, Cacna1h, Senp5, Ncbp3, Gfpt1, Aig1, Bckdk, Abhd13, Tnfrsf21, Mx1, Med20, Lpxn,
Tmem59, Afap1l2, Tas1r3, Kcnj1, Kbtbd11, Osbpl9, Reck, Amhr2, Sh2b1, Batf2, Taf9b, Atp6v1c1, Hsf2bp, Susd2, Tcam1, Carf, Ehhadh, Trhde, Zfp738, Cpsf2, Nans, Tmie, 4930556J24Rik, Wipf2, Trappc13,
Plcb4, Tgtp1, Tnf, Sofu1, Acadvl, Fundc2, Spag8, Mpv17l2, Gbp4, Pym1, Sdc2, Ncdn, Rbms1, Gspt2, Atg9b, Dnmt3a, Zfp626, Purg, Rap2a, Ucn2, Wbp1, Micall2, Sema4g, Chpt1, Rab11fip4,
Cpxm1, Smap2, Atp1b2, Fmnl2, Kifc3, Zkscan8, Stam, Ffar4, Rnf24, Atp5pd, Rtcb, Slc2a10, Fig4, Scn3a, Pik3r3, Rps24, Tppp, Tada3, Apbb1, Klhdc4, Fam199x, Miga2, Nppc, Airim, Oit3,
AU041133, Zscan12, Sgf29, Mettl21c, Mtpn, Fpgs, Ap1g1, Krt222, Isy1, Nrbp2, Gadd45b, Psme2, Efnb1, Pnn, Dnajc8, Rhebl1, Fdft1, Pals1, Mrps10, Arhgef3, Thpo, Kcnk2, Kif13a, Rps12, Sfta2,
Impg1, Dazap2, Nit1, Gpt, Vnn3, Hpcal4, Xrcc6, Tnfrsf9, Bahd1, Gstm6, Ms4a6b, Dnai1, Fam110c, Mydgf, Zfp992, Creb3, Eif4enif1, Fuom, Abhd16a, Muc3a, Pml, Psmc3ip, Sgk2, Khsrp, Ren1,
Csk, Rasgrf2, Fancl, Mapt, Ubqln2, Mc3r, Or2a56, Alcam, Dhrs13, Lysmd1, Spic, Phc3, Cars1, Mansc4, Lfng, Irf2bp2, Mcm6, Sap25, Endog, Ttll6, Tbk1, Pik3cg, Tmem59l, Sec23a, Ik,
Creb1, Exd1, Desi1, Gm9961, Plekhf1, Gm136, Ticam1, Eri3, Shank3, Trim23, Dnajc22, Kpnb1, Pomgnt1, Boc, Cbx5, Ppp2r2d, Adam2, Col6a2, Fam117b, Gnpda1, Sart3, Cxxc1, Tet2, Zfp217, Spata13,
Cox7b, Gtf2e2, Osbpl6, Duox2, Ttc14, Mybl2, Lmna, Mars1, Kcns3, Xrcc2, F7, Rrh, Fer1l6, Cdadc1, Gmip, Lamb2, Magel2, Cep19, Lman2, Gnaq, Mllt1, Tle6, Fbxo28, Cnpy2, Agfg1,
Brinp2, Kif28, Becn2, Psmd5, Rd3l, Slc23a2, Lrrc63, Helb, Atp7a, Gm19345, Jade2, Synj2, Phactr2, Tafa3, Zbtb38, Orc4, Phyhd1, 4930407I10Rik, Zfp821, Rpf2, Zbtb3, Il1r2, Hapln2, Aurkb, Gm6133,
Cyth1, Ferry3, Aldh4a1, Fpr3, Itprid2, Lnx1, Mbp, Idnk, Tmem167b, Amotl2, Ifit1bl1, Neurl4, Lrrn2, Ttc36, Dazap1, Ncaph, Ifnar2, Rps29, Cped1, P2rx1, Ushbp1, Cgrrf1, Sntb1, Dpp9, Cacng7,
Limk1, Zbtb18, Spam1, Scgb1c1, Inpp4a, Uqcr11, Tmem131, Wdfy3, Zfp1001, Naxd, Pard3, Sass6, G3bp1, Chmp6, Lcn12, St6galnac6, Ccdc150, Mrpl13, Stk40, Lrrc8c, Sbk3, Notch4, Ccdc59, Elp3, Trub1,
Zer1, Cep95, Agr3, Gm17651, Cisd2, Fip1l1, Cttnbp2nl, Pank2, Gm10720, Mcl1, Kiss1, Egfl8, Prpf4b, Sqor, Col26a1, Agbl4, Arl11, Zfc3h1, Igsf11, Tmem123, Higd2a, Gsto2, Igf2, Pakap, Pacs1,
Igkv8-28, Slurp2, Fam47e, Nav1, Hhipl1, Haus6, Asb16, Kars1, Dmap1, Cgref1, Hspg2, Mthfsd, Tmem135, Slc6a9, Ambra1, Abhd17c, Zfp846, Pla2g1b, Map3k8, Fyco1, Hexim1, Rps23, Sfxn5, Pyroxd2, Mmp11,
Sfpq, Sh3rf2, Ddx28, Or52p1, Nol11, Ddias, Dcakd, Trappc3l, Gak, Slc20a2, Cdk2ap2, Ints2, Nuf2, Czib, Rora, Adgrg1, Kat14, Atp6v0c, Mmp17, Tial1, Pnpo, Cnnm4, Tm9sf1, Polr1a, Stam2,
Klf2, Spryd3, Prn, Tmem74b, Ap4m1, Fam98a, Plxnd1, Tnfrsf1a, Krt8, Klra17, Cnst, Rbp4, Potefam1, Or8h8, Tlr1, Trim12c, Grhl1, Zfp408, Lrrc36, Sgms1, Eef1a2, Etfb, Zfp984, Cenpc1, Med21,
Glrx3, Xylt1, Gnai3, Drc11, Vat1l, Brwd1, Nrf1, Styxl2, Arel1, Dbp, Lbp, Stard10, Ckb, Cdnf, Dctpp1, Acsm3, Sag, C130050O18Rik, Rcn3, Tmem158, Plekhg2, Pla2g4c, Tmem192, Slc27a3, Dcxr,
Tmem53, Ubtfl1, H2-Ab1, Rybp, Pip4k2c, Golt1b, Wdr41, Med19, Slc35e4, Tcea1, Ptger2, S100a3, Myh9, Fam193a, Yme1l1, Nkd1, Dtna, Zp2, Hus1b, Mx2, Oas1a, Figla, Alkbh8, Bacc1, Abtb3,
Sidt1, Trgj2, Tdrkh, Rab40c, Pcgf6, Lamtor2, Slc16a6, Msl1, Zcchc9, Ldlr, Zfp628, Or52ae7, Guf1, Psapl1, Rcor2, Rdh13, Ckmt2, Acadsb, Fsip1, Adh4, Bloc1s4, Mrpl14, Ppm1g, Phactr3, Borcs5,
Ptcd2, Cnksr3, Dnaja2, Zfp81, AW146154, Lrrk2, Cdc34, Ccdc92b, Csrnp2, BC049762, Cdh5, Ugt2b34, Tpr, Eda, Stox2, Tmed10, Snupn, Frk, Zfp282, Pls3, Eif3d, Ifitm1, Alg3, Dner, Mief2,
Rhob, Gmpr, Rictor, Extl1, Chrng, H3c1, Gpr35, Pip5k1c, Prr7, Ppp2r1b, Med24, Atp13a1, Wdr35, Acadm, Cdc42bpb, Polg2, Thumpd1, Tshb, H1f0, Taf1a, Kcnj8, Sri, Slc12a9, Liat1, Ido2,
Tnc, Ncapg2, E030025P04Rik, Pms2, Sirt2, Rffl, Mbtps2, Zc4h2, Tub, Zfp791, Gatad2b, Slc26a1, Lgr6, Mtif2, Psmc4, Psen1, Cep57, Tbc1d22a, Zfp3, Shroom2, Stx4a, Nipbl, Noazfp, Atp1b1, Slc39a11,
Thnsl2, Ndufb7, Tsga10, Cdh22, Tada1, Rad9b, Srl, Kptn, Kdm5d, Prss29, Tnfaip6, Anks1b, Krtap4-2, Wnk4, Ctsf, Jade3, Tyw1, Prdm12, Cdk8, Glmn, Tph2, Sctr, Ccsap, Tfr2, Dicer1,
Traf3ip2, Arf4, Ube2ql1, Hirip3, Pgam2, Znhit6, Msantd3, Cadm4, Xk, Fam174a, Scyl1, Fam168a, Clip3, Kdm1b, F930017D23Rik, Lyset, Prkag1, Zfp994, Fdxacb1, Prrt1, Faap100, Speer4a1, Gdf15, Usp10, Siglec1,
Cracdl, Trpv1, Chd3, Coa3, Magi1, Qsox1, Scoc, Eaf2, Obsl1, Maskbp3, Alb, Gatc, Msl3l2, Pfkm, F2rl1, Dpp8, Srrm1, Sdf2, Cyb5r3, Ccdc74a, Cd38, Chrna9, Pcnt, Psmd10, Msl3,
Tnfaip8l1, Rragb, Pno1, Nob1, Col10a1, Tmem98, Lsm2, Dok1, Limk2, Clcn4, Arf2, Apip, Tpst1, Tent2, Foxj3, Itga7, Nkain1, Matn2, Mup7, Kdm4a, Armh1, Cap2, Bsdc1, Mon2, Mrpl45,
Gm15446, Klhl20, Gm28308, Ccm2l, Fbxw24, Ranbp2, Ptger1, Grin2c, Fam114a2, Sos2, Zfp91, Catsperg1, Sec11c, Tmem205, Zfp386, Ilf3, Nectin3, Nt5c, Asah1, Arl14ep, Cd96, Psg29, Ip6k1, Tmem181a, Acap3,
Syne2, Fbxw17, Tsfm, Epb41, Shisa5, Tmt1a, Zfp354b, Elmo3, Tubb6, Hgsnat, Mbnl2, Bcap29, Acy3, Pm20d2, Rbbp7, Uchl3, Arhgap44, Spmip10, Serpinb1a, Gstt2, Gamt, Trim32, Hnrnpa3, Rmdn2, Ankrd13b,
Ccdc9b, Rbm43, Ccdc102a, Smg9, Lactbl1, Fhit, Ndufb5, Tmub1, Six5, Mapkap1, Wfdc5, Napa, Krt23, Ubqln1, Septin11, Rbp2, Ugt1a6a, Slco2b1, Unc13b, Atp13a4, Gdf2, Hoxa4, Kif3a, Pierce2, Fam227a,
Nuak2, Lrp11, Sir2l1, Piga, Zfp141, Fbxl16, Chsy1, Tas2r143, Capza2, H2aj, Bag5, Ankmy1, Rnf112, Gpsm1, Cgas, Spsb4, Epx, Dnaaf4, Rccd1, Dmrta1, Ntf3, Epha4, Dele1, Drosha, Nek1,
Uts2r, Fnip1, Adprm, Ppp2r5b, Pla2g5, Cavin3, Mob1a, Klrd1, Nkiras2, Cnbd2, Ankmy2, Rabep1, Agbl3, Btnl10, Tal1, Cldnd1, Vgll4, Mapk1ip1, Gm20547, Prrt3, Ddx25, P2ry10b, Eaf1, Ptpru, Irak4,
Kank4, Rcbtb2, Cic, Mrtfa, Thap12, Ifit1bl2, Kif21a, Huwe1, Sohlh1, Cntn1, Mtss2, Fgf14, Or5b94, Nadk2, Foxf1, Asb8, Rras, Eif4e, Chsy3, Jchain, Sbno2, Jsrp1, Nckap5, Cxcl5, Gadl1,
Shroom4, Sall4, Ctdsp1, 4933407L21Rik, Nsl1, Tia1, Hdac11, Brox, Farsb, Api5, Ints12, Ppa1, Cfap298, Atraid, Nrep, Rnf141, Phlda1, Cenpt, Sema4b, Dgcr2, Actr1b, Zfp943, Apoa2, Usp49, Bnip3,
Mup2, Idh3b, Dld, Slc7a4, Gm42674, Zfp747, Stx18, Tmod4, Ttc27, Tmem39b, Acat2, Etnk2, Napepld, Col1a1, Ppwd1, Sec62, Gpr18, Gnb3, Mefv, Spc24, Emp1, Olfml2b, Bod1l, Ndc80, Olfm5,
Ajm1, Slc8a3, Myl1, Zc3h11d, Irx2, Adhfe1, Ythdf2, Slc25a23, Pdia4, Camkk1, Cyb5rl, Gatb, Gm14403, 4933428G20Rik, Csta1, Scgb2b3, Sod2, Mars2, Mup6, Pip5k1b, Or8u9, Epas1, Xbp1, Garem2, Smad5,
Asl, Lpar5, Hs3st3a1, Dclk3, Acot13, Cfhr1, Mfhas1, Cmss1, Amigo2, Anxa7, Rnf39, Dad1, Cox6b1, Armc6, Mroh6, Sphkap, Ccna1, Rab1b, Timm8b, Vwa5b1, Csgalnact1, Zfp69, Ednrb, Rabac1, Nfrkb,
Ern1, Spire2, Zbtb7a, Myc, Enpp5, Gm17606, Cibar1, Pitpna, Ppm1d, Asns, Pcdh9, Lrrc39, Cenpu, Alg10, Kifc2, Tnrc6c, Rbms2, Ikbip, Derl3, Cd82, Ttll7, Tas2r41, Rassf7, Adamts5, Dnah2,
Smim12, Ybx3, 4930555F03Rik, Ifnar1, Tspan18, Asb1, Prl3d1, Mcu, Vcp, Borcs7, Zfr, Rab5b, Vac14, Serinc3, Ttll3, Muc4, Zbtb44, Vmn1r32, Coasy, Ehmt2, Serf2, Abcb7, Sh3tc2, Rdh16f2, Gm19684,
Lmnb2, Brd8, Cul9, Actn3, Cdk13, Oat, Ncln, Dcaf13, Ndufb2, Proser1, Znrf3, Arhgef11, Ap1g2, E2f5, Por, Stard6, Myoz3, Shc2, Msx1, Fbxw4, 2310033P09Rik, Samd4, 4930503B20Rik, Simc1, Hspd1,
Slc10a1, Rabgap1l, Prss43, Mapk13, Washc3, Smc3, Loxl4, Smim33, Proca1, Ccdc136, Trmt44, Gm15737, Cited2, Gpbp1, Necap1, Itm2b, Nbea, Cyria, Sult1c2, Alg6, Zfp229, Pvr, Tasp1, Fam219a, Fam237b,
Syt2, Ccn2, Eif1, Prss36, Maml1, Gsap, Zfp711, Cox6a1, Prkch, Ccdc171, Oxct1, Sfxn1, Mettl21e, Mtrf1, Pla2g4f, Reep6, Selenoi, Pikfyve, Hmcn1, Gm10384, Csf1, Corin, Ppp1r14b, Slfn8, Gm37240,
Cog4, Ubxn11, Mdm2, Zfp933, Fgf22, Insrr, Ssb, Smok2b, Etaa1, Tex22, Ccp110, Mccc1, Tmem102, Cdh15, Tbc1d10b, Cnot4, Zfp773, Nr1h5, Zfp286, Hsp90b1, Med9, Mindy4, Astn2, Pcp4, Syt15,
Itga1, Herpud1, Trpc6, Atf6, Dffb, Golt1a, Myrf, Gm20730, Slc25a45, Gm11042, Rc3h2, Adcy9, Rab11fip3, Scarb1, Zc2hc1c, Mospd3, Iqank1, Senp1, Cdc37, 4930447C04Rik, Crls1, Ttc41, Pnkd, Sspn, Ddb2,
Pld1, Arl5c, Add1, C7, Septin2, Gm10684, Asb2, Tns1, Cnga3, Fdxr, Cdkn2aip, Rnf5, Aox3, Ndst3, Gm20537, Mthfd2l, Ccdc15, Sin3a, Cox20, Gm525, Syne3, Nme8, Grin3b, Serpinb6b, Myl4,
Scpep1, Akr1c19, Stfa2l1, Acadl, Timm17b, Bhlhb9, B230217C12Rik, Edc3, Nipal2, Grep1, Traj11, Acvr1c, Dnali1, Rcan3, Uevld, Tmem161a, Slit3, Cirbp, Dynlrb1, Rps15, Itgb2, Hnf1b, Lilra6, Med18, Cntnap1,
Pipox, Ndrg1, Adam22, Mbl2, Fam110b, Afp, H2bc4, Ube3a, Phgdh, Caprin1, Cdkl1, Ppp1r42, Zfp101, Slco2a1, Tead2, Rigi, Dusp10, Atpaf2, Mgat4f, Smg6, Atosb, Spmip7, Pdyn, Stac3, Akap11,
Ing5, Mcidas, Exosc1, Gabrb2, Greb1l, C1qtnf1, Zfp275, Rgn, Trp53rkb, Lima1, Rars2, Gmppb, Manba, Ccdc50, Pum3, Ppp3r1, Snx1, Or52r1, Anln, Snapc5, Tbl3, Ap3s1, H2az1, 4930432M17Rik, Or4p18,
Tnpo2, Cmtm7, Rps4x, Chac1, Cadm1, Zswim8, Alg2, Npl, Tent5a, Aldh2, Cdc27, Ccl11, Taf4, Mef2c, Maged1, Kat8, Zkscan1, Tdrp, Ccn1, Mtmr6, Mrpl54, Prps1l3, Batf3, Alas2, Arhgef10,
Plcb3, Glt28d2, Cyp4a10, Usp3, Utp14b, Ttc33, Med10, Ago3, Mgp, Dcaf12l1, Inava, Zpbp2, Rxrb, Fgfr4, Traj4, Trpm2, Gadd45gip1, Nelfcd, Cemip, Phlpp2, Cabp4, Safb, Tcp11l2, Chrna2, Trav1,
Aco2, Bscl2, Cst8, Rnf220, Slc39a14, Bcl7a, Swt1, Anks6, Rnase10, Prdx4, Ppp1r14d, Foxi3, Or2r11, Pou5f1, Inha, Akap7, Rab33b, Smco4, Ovol2, Sp140l2, Tbx20, Snx15, Clec18a, Cubn, Brpf3,
Tnfrsf4, Myo5b, Plekha4, Epm2a, Nsmce3, Fblim1, Tmem116, Ptgs2, Tob2, Pgap6, Psmb4, Havcr2, Pcmtd2, Rpl7, B4galnt3, Aldob, Nkrf, Sec11a, Dio3, Zfp597, Pgbd1, Elavl4, Pclaf, Smyd1, Cd46,
Fam13b, Arl6ip6, Or10q1, Eln, Myo1d, Ms4a10, Pcolce2, Pim2, Crebzf, Tgfbr1, Fem1b, Gpn1, Hs6st1, Otud1, Apoa1, Dlgap5, Zfpl1, Adrb1, Rac1, Zfp72, Alox12, Spart, Zeb2, Rtp3, Atl2,
Fam90a1b, Ep300, Pold1, Ggn, Fermt2, Kcnh3, Pccb, Polr2m, Setbp1, Hspa8, Pdcd2, Uba2, Plekhg3, Rnf19b, Ube3d, Nmnat2, Aven, Plpp1, Naa50, Atg4b, Vmn1r228, Unc13a, Cuzd1, Ugt1a5, 2610021A01Rik,
H2ac8, Zfp120, Knop1, Bin3, Tep1, Sun2, Rgs16, Ccl22, A730018C14Rik, Ndufa6, Adgra2, Stc2, Mapk12, Nsg2, Trim71, Dcdc2a, Gadd45a, Mipol1, Gm10718, Epb42, Gcsam, Cbx1, Jagn1, 9330161L09Rik, Myh2,
Mgst1, Bpifa1, Hspe1, Map1s, Gm3604, Bbs12, Cst12, Rpl36, Vrk3, Rhot2, Ifit2, Fam241a, Rab11a, Ddx56, Kank2, Abhd17a, Ppy, Cdc42ep1, Prr23a1, Rtl9, Cfap300, Zhx2, Acyp2, Uqcc4, Alkbh7,
Tmem87b, Vps26a, Cacna1g, Slc29a1, Slc6a19, Ubxn8, Atp5mc2, Zfp623, Rbm25, Smim20, Tas2r139, Rnf7, Msmb, Lrrn1, Metrn, Setd7, Klb, Ndufb8, Nol7, Galnt15, Pnma1, BC034090, Ptp4a1, Acacb, Or4k52,
Megf8, Mgat4c, Nhej1, Cavin1, Abcb9, Ddx27, Nf1, Cxcl10, Pde6d, Ndufs8, Trp73, Obi1, Rbpms, Aoc1l3, Ighv5-9-1, Mgat5b, Ppp1r21, Zbtb1, Pigq, Wdtc1, Fzd3, Ccdc80, Hmgxb4, Pla2r1, Tcf15,
Ier3ip1, Ralgps2, Abhd5, Wwox, Rpl18a, Selenoo, Il27, Exog, Gpank1, Kctd9, Relb, Coq3, Cbs, Appl2, Lrrc25, Zfp605, Irx3, Or5b117, Gnl1, Letm1, Mvb12b, Mpp4, Med7, P2rx6, Pros1,
Spmip2, Smarca5, Adgrg7, Synpo2, Dlg4, Npas2, Gdf9, Cwf19l2, Fam32a, Actr3b, Kitl, Gpr88, Kctd21, Eml2, Zfp382, Misp, Fmo1, Il1rl1, Atxn1l, Zfp607b, Slc14a1, Ralb, Arfgap2, Ntmt1, Alpi,
Lig1, Ccs, Dipk1b, Mrgbp, Auh, Ttc7, Prickle2, Fastkd3, Wnt10b, Clcn5, Or1e21, Aspa, Zfp961, Fdps, Otor, Calr4, Morn4, Ephb6, Fbxw7, Tgm6, Dido1, Cmip, Cd3e, Slc4a8, Tm2d1,
Eif1a, Dlg5, Wdr89, Cimap3, Proc, Cadps, Lrrc23, Caap1, Misp3, Fbxl20, H2ac7, Comtd1, Gin1, Dgkh, Zfp616, Layn, Dennd4a, Mup17, Slc35g2, Parp12, Kcna2, Pim3, Wbp1l, Cript, Il17rc,
Lmf2, Cenpa, Rrp1, Oas2, Nkx2-5, Cfhr2, Prdx5, Sar1a, Gtpbp1, Syngr4, Tox4, Hars2, Mup10, Agbl2, Zfp644, Kcnt2, Spata7, Mlkl, Asic1, Alg8, Fgfbp1, Or10z1, Ube4b, Fzd7, Aldh3a1,
Ccdc66, Tbc1d22b, Lcn8, Nr1i2, Rcl1, Rad50, Bbc3, Txnl1, Zbtb16, Scml4, Yod1, Lrrk1, BC024139, Ehd3, Mrpl10, Tead3, Abt1, Exoc3l4, Sipa1, Slc44a1, Rnf34, Adh7, Hk1, Agtrap, Hoxd3,
Mob3a, Pi4k2b, Pmm2, Coro7, Il5, Cisd1, Ddx10, Sgce, Vmn1r4, Pramel12, Tob1, Gm14322, Insyn1, Dnaja1, Tex10, Psme3ip1, Sema4c, Bace2, Dexi, Pdzd11, Sirt7, Utf1, Zmat5, Fam222a, Rbl1,
Igsf8, Anapc5, Adamtsl3, Fam107a, Sec24d, Cd9, Sgsm1, Mtdh, Sirt1, Gm11099, Pak2, Tfb2m, Orm2, Or7g16, Cybb, Slc30a10, Dnaaf11, 4930524J08Rik, Arf3, Llgl1, Zfp872, Tnip3, Cldn2, Acvr1b, Ifrd2,
Rbm26, Top2b, Fam20a, Igkv1-131, Yipf5, Ccdc14, Cdkn2c, Nanos1, Clpp, Or7g27, Anapc7, Fkbp15, Cage1, Pdcd11, Ripply3, Clk2, Yars2, Mutyh, Iyd, Krtcap3, Gm5464, Maea, Plbd1, Fads3, Uap1l1,
Btf3, Marchf6, Slc60a1, Elovl5, Arfgef1, Samd10, Flvcr2, Mroh1, Psmd3, Cd247, Spink5, Tmprss3, Dusp12, Zfp128, Cstdc4, Aph1b, Nek2, Rtf2, Ddah2, Cpne5, Mis18bp1, Elac2, Coq2, Hcfc1r1, Tmc4,
Sh3tc1, Lep, Sult2a1, Stk17b, Ttbk2, Tbc1d2, Maco1, Ipmk, Mgat2, Hnrnpa0, G0s2, Ydjc, Crim1, Slc25a39, Or4p23, Tctn3, Fzd5, Fmo9, Samm50, Ankrd33b, Arpp19, Hmces, Apon, Pitpnm2, Lad1,
Pla2g7, Coro6, Erbin, Catspere2, Arhgap42, Adrb2, Hbegf, Enoph1, Lama4, Cd300lb, Rer1, Sec61bl, Sord, Abi3, Gfap, Dnajc18, Acnat1, Gm5113, Trappc2l, Poll, Zpbp, Gja10, Ubn2, Stk4, Gabrb3,
Ampd3, Cnot9, Lhfpl6, Acvr1, Agtpbp1, Map2k1, Mnmip1, Tpcn1, Ms4a20, Slc11a1, Ptp4a3, Or10al4, Gga1, Ccdc88a, Mrto4, Snx27, Stat3, A730071L15Rik, Eif3h, Gbp7, Lamtor5, Spryd7, Plekhg5, Lamtor4, Ptk7,
Satb2, Amdhd2, Stx6, Usp21, Fgf1, B3galt5, Akr1c12, Vkorc1, Plec, Ttll1, Ikbke, Exosc8, Edn1, Chd5, Cyba, Gpr165, Pfn3, Col4a4, Spred2, Srsf2, Cct6b, Cd24a, Ndufa5, Exo1, Pilrb1,
Sgip1, Mnd1, Tmem260, Trp53, Ugt1a9, Cox5b-ps, Tex52, Klhl13, Phf20, Plekhd1, Ninj1, Atf7ip, Amph, H1f10, Tmem177, Zim1, Relt, Abcb10, Pir, Nim1k, Togaram1, Scrn2, Rnf10, Prkci, Zfp445,
Hccs, Fbxo43, Olfm1, Gbgt1, Gm5460, Gm26566, Fancg, 4933406P04Rik, Zfp410, Wnt10a, Or4f60, Arhgap30, Sypl1, Alkbh5, Trip10, Mef2a, Exoc7, Cd47, Gpr180, Gbf1, Adss2, Eml4, P4ha1, Fabp1, Prickle3,
Tlnrd1, Cops3, U2af1, Pnpla8, Il17c, Ift56, Uqcc5, Slc26a6, Hoxd8, Rapgefl1, Gaa, Lgr5, Rspry1, Irak2, Ube2q2, Cnnm3, Bcas3, Kcnb1, Fnbp1l, Mitd1, Skap1, Dmrtc1b, Pdcl, Arl3, Trim30d,
Pex14, Cspp1, Prss46, Haao, Canx, Spdl1, Snai1, Dnph1, Gemin5, Cd40, Slc34a2, Zfp1008, Insl3, Snorc, Sbk2, Zfp57, Npm3, Tecpr1, Clp1, Trim14, Slc35e2, Coro2b, Dnajb9, Lrrc27, Mthfs,
Cnot3, Pappa, Lats1, Lrp12, Bud31, Slc1a6, Elovl4, Mpc1, Ust, Klhl17, Tubd1, Zan, P2rx3, Rasl12, Gm11541, Slc35b4, Lrrc66, Pms1, Fam3b, Capn2, Ces2g, C1galt1c1, Adam9, Eral1, Gkap1,
Hip1, Trip4, Gtf2h4, Pfkfb1, Hsf2, Ctu1, Gabpa, Cyp2j9, A530064D06Rik, Zfp58, Or8k21, Rtn3, Abhd6, Polr2b, Rcc1l, Cox17, Rae1, Atxn2, Dock7, Parvb, Aste1, Abhd3, Fcho1, Gm21983, H2-Q7,
Stbd1, Serpina1e, Ms4a14, Rab8a, C1qtnf12, Ewsr1, As3mt, Arhgap18, Xrcc4, Rnf139, Zc3h14, Qdpr, Camkk2, Pold3, Rpl28, Sqstm1, Tmem198, Akap12, Rheb, Ndufs5, Nr2c1, Tle2, Gprasp1, Slc25a53, Filip1,
Bbip1, Got1l1, Slc38a2, Inip, Zc3h12b, Hsd17b10, Metap1d, Col13a1, Hoxb7, Pigo, Agrp, Sdr42e1, Eeig1, Asb12, Drap1, Timm9, Tmem18, Plet1, Mrpl47, Sarnp, Trp53inp1, Gm5142, Cyth3, Vamp2, Greb1,
Timeless, Zfp263, Gen1, Slc49a3, Aif1l, Slc10a6, Ggps1, Nfasc, Reep4, Apex2, Zfp207, Aqp1, Zfp874b, Rbmxl1, Acot9, Kif18b, Tank, Dmtf1, Zfp30, Tmem154, Gm5447, Inpp5k, Ddx11, Lrrc71, Fkbp9,
Rfc3, Gnat1, Rps17, Gm17374, Cyp2c29, Tspyl2, Ubr1, Spon2, Gstcd, Adra1b, Ldah, Scrn1, Fkbp11, Polr2d, Celf1, Birc6, Nipa2, Dock4, Fcgr3, Oard1, Myl12a, Dpcd, Rps27, Stx11, 1810010H24Rik,
Krt5, Rgs3, Nat8f5, Naga, Hlf, Serpinb8, Psmb6, Hjurp, Cd164l2, Fam169a, Adgre5, Zfp568, Zmym6, Zfp748, Hunk, Trnp1, Npr1, Zfhx3, Slc38a9, Hsf3, Cntn3, Nudt6, Ptk6, Gpat3, Cwc22,
Skic2, Ankle2, Sdad1, Tent5b, Top2a, Lancl1, Usp39, Ppip5k1, Polr2j, Morc4, Kif18a, Gm17455, Trp53inp2, Chchd1, Cbln1, Coq7, Ablim2, Ccer2, Insyn2a, Mthfd2, Vgll3, Tm4sf1, Psip1, Lrrfip2, Evi2a,
Col20a1, Ankfy1, Decr2, Hspbp1, Ggct, Fat1, Fstl5, Luzp1, Srms, Rgs4, Lmod3, Card14, Scai, Rtn2, A730015C16Rik, Slc4a9, Tesmin, Stx1a, Cand2, Fam187b, Fabp9, Tsn, Sun3, Skic3, Rnasel,
Ranbp10, Lrrc24, Mterf1a, Csad, Resf1, Or5g9, D630039A03Rik, Spop, Bltp3b, Mustn1, Ctr9, Dcaf4, Cdv3, Piwil4, Klhl15, Dync1li2, Smad7, Chmp1a, Ankdd1b, Zfp451, Pop1, Mcm3, Casp9, Nedd8, Xiap,
Iffo2, Jak1, Taf5, Ager, Pkhd1, Fahd1, Hectd3, Pde6a, Gm21905, Kif5a, Anapc13, Trpm4, Nmt1, Morn5, Tram1, Rhbdl2, Ska3, Mrps6, Clk1, Mrpl40, Sp5, Nrtn, Eif2ak1, Tmbim6, Tspan2,
Paxip1, Bcl2a1d, A930009A15Rik, Adamts15, Idi1, Rptn, Tmprss11b, Pde5a, Rhof, Cstf2t, Zfp260, Prpf19, Calml4, Podn, Retreg2, Zfp950, Ifi27l2b, Hibch, Aatk, Lmbrd2, Gm17268, Rpl23, Il17re, Pa2g4, Iars1,
Ifi204, Morc3, Paip2b, Srpk2, 4931422A03Rik, Dnajc15, Col7a1, Bmper, Rarres1, Zdhhc14, Zscan22, Smim30, B4galt6, Pkia, Cilp, Psmb10, Eef2k, 4933402D24Rik, Tchh, Ppp2r1a, Kntc1, Nubpl, Nisch, Smarcd3, Sp4,
Pik3r1, Cdhr3, Ube2d3, Dock6, Mdp1, Eri2, Ccdc175, Pmvk, Sphk2, Rgs8, Amn, Zfp541, Zic4, Fbxo36, Ifna15, Ryr2, Cox14, Hepacam2, Rpl9, Sf3a1, Pitpnc1, Rabl2, Zfp457, Hnrnpdl, Selenow,
Zfp867, Zfp609, Mgat1, Nptxr, Rs1, Zyg11b, Wdr1, Adpgk, Unc93b1, Erln, Duoxa1, Prlhr, Tut7, Plod1, Zfp664, Rpe, Lix1, Fn1, Rxylt1, Med8, Ddx6, Abhd11, Dph1, Cyp2c68, Cyp4f15,
Galk1, E2f6, Sgsh, Pdha2, Ctnnd1, Spcs2, Gm3086, Acaa2, Twist1, Ppm1l, Enkur, Zbtb2, Baiap3, Dnah7a, Krtap4-27, Dusp9, Lyz2, Fam216b, Fam193b, Mzt1, Nsf, Gpr107, Elk1, Gnao1, Pfkfb3,
Zfp951, Pars2, Kcnf1, Ids, Tmprss7, Cmtr1, Traf7, Mrpl42, Rabl6, Mtmr3, Zfyve1, Rtn4, Serpina1f, Fgfr1, Ppp1r36, Ift81, Tk1, Epb41l2, Ccdc196, Tbx6, Zfp658, Scgb3a1, Grb2, Or4c106, Them4,
Fam89b, Slc5a4a, Apool, Slco1b2, Tbl1x, Sptbn4, Cyth4, Tgds, Fam20b, Col9a1, Cbfa2t2, Pcdhgb4, Rplp2, Pik3c2g, Slc22a20, Opa1, Frg1, Maml2, Dnajc7, Abcc1, Or10ak16, Elavl1, Txnip, Heatr1, Trmt2b,
Or5p63, Lzts2, Irf9, Kcnma1, Tamm41, Gnptg, Fen1, Acss1, Ptbp1, Dhdh, Ipp, Gm17324, Gm11992, Atp9a, Marchf2, Tmem82, Gde1, Ms4a13, Hsp90ab1, Acin1, Garin1a, Tbc1d2b, Myom1, Ccdc180, Apmap,
Ttll8, Eif4g2, Exoc1l, Ggt1, Ticrr, Mogat1, Rpia, Atp6v1g1, Dpyd, Cdk5rap3, Zc3h10, Ptrh2, Usp34, C5ar1, Vapb, Wls, Mgam, Panx2, Zfp579, Eno4, C2cd2l, Foxc2, Pou3f4, Sp110, Snrnp35,
Blm, Mllt6, Mpv17, Siah2, Tomt, Soat1, Eif4ebp2, Ubox5, Sufu, Sgpl1, Traf1, Myh7, Rnf186, Gpi1, Rmdn3, Zc3hc1, Sfxn3, Mamld1, Xrcc1, Myl2, Naglu, Srsf7, Etv6, Srebf1, Or52m1,
Mtus1, Hkdc1, Cdhr2, Fitm2, Slc39a5, Zfp799, Pcnx4, Cyp4x1, Oas1c, Tipin, Pank4, Chac2, Arhgap6, B3galt6, Atad2b, Rbck1, Or1j16, Gm9837, Rprd1a, Slc39a2, Prcd, Fkbp10, Proser3, Cntrl, Shld1
